Organism: Homo sapiens
Source: GTRD 20.06 (part 3 of 4)
Method: at least one ChIP-seq meta-cluster of the factor in the promoter, -1000 to +100 bp from the transcription start site

Bound genes, continued:
ENSG00000272647 PVT1 PLK4 GINS3 NFIA CTDP1 TMED8 ENSG00000280987 SNORD38B RNF40 HMGB1 SRCAP-AS1 AC027031.2 AK9 HIGD2A RAD1 SEC61B RPUSD1 MRPL1 ARHGEF10 LRP4 SRRT XNDC1N PLEKHA3 USP13
WBP1 BCL2L1 REX1BD ENO4 EXOC3 RASAL2 RAP2B AL160291.1 MTREX NUF2 RSRP1 CYRIB ENSG00000215006 SAT2 NIPA1 ENSG00000254554 AL137060.3 FBXO10 ELOA-AS1 PKP2 MCAT ARRDC1-AS1 ENSG00000238290 SLC66A2 LRP2BP
AC010632.1 RPS9 AC002310.2 UNC119B MYB MIR638 ENSG00000260927 ENSA ATP6AP1 ZNF420 THG1L GMNN ENSG00000239569 PPP4C ACAT2 EME1 MYL12B CIPC PGM1 HSD17B12 SCML1 SNHG33 EIF5A NOP53 TMED7-TICAM2
ENSG00000272269 PPP1R11 CDC14B TRMT11 ENSG00000263884 CBY1 RAB11B ZMAT3 CUL3 OSBPL11 RPL23 LRP6 PPP1R12C EOLA1-DT NDRG2 PPP6R3 DCLK2 CARS1 GRAMD1C SBNO1 PCDH1 BAZ1A-AS1 CDK5R1 GATA4 RAB27A
AC012150.1 PGBD4 KDELR3 AP000894.4 TMC4 PTPA CDHR2 BRD4 RBM47 CFL1P1 CLOCK THBS3 RHOA NUP88 METTL25 PRKCE TRAP1 ENSG00000259826 PDE3B MAN2A2 MKLN1 CTTNBP2 C6orf120 NAA16 SIRT5
TMEM167B-DT ARRB2 LINC02985 NOL8 CENPV ZNF383 DCAF16 BCCIP ENSG00000267598 ENSG00000283064 C1orf122 PRPS2 CCDC38 MIR5588 IL18R1 ICE1 DPM1 SYF2 CRYBB2P1 ALG9 CEMP1 HCG20 SLC35F5 HSPA4L PLEKHM3
AC007663.3 YTHDF3 ENSG00000236200 GMEB1 ACP6 C2CD3 RPL17 ZSCAN30 ARL2 ZEB1-AS1 ZNF324 PHPT1 ENSG00000251079 PTMS MCM4 SYNE2 IP6K2 EWSR1 CDT1 MYO3B-AS1 TMEM82 SH3BGR EXOSC7 ABT1 STX16
NAA50 AP000640.1 XPA RHPN1 CENPW GTF2I ZBTB45 MARCHF9 CTCF AC138207.4 WDR47 INTS2 MAFA DZIP3 MT-TW CDC25B THAP8 NR6A1 NTMT1 AMDHD1 SUPT6H SNORD1C GRB10 EOLA2 AC011468.5
SLC10A3 TMEM126A ENSG00000215105 SLC25A21 GALNT7-DT NUDT16 PKMYT1 RGMB-AS1 COX14 GALM ERP29 NPW STARD3 IGSF9B ZNF527 HCG9 TAF1 CRACDL TBC1D31 INTS7 TOR1AIP1 ZNF436 ENSG00000151327 RAD54L CLDN12
ZNF514 ENSG00000279369 AP4S1 LRRC37A5P ENSG00000279809 RBFOX2 NCOA2 ZNFX1 MIR449C TMEM98 IRS1 AC092171.4 ST3GAL4 TLCD3A SNX16 AL449423.1 SETD4 PC MIR7155 EIF3F TXNIP SMAD6 EEIG1 SFI1 XKR8
ARNT2 NFKBIE ZNF433-AS1 NPL ADCY3 SDE2 CCDC146 ENSG00000256100 ENSG00000254678 AC009309.1 E2F4 LUCAT1 TRIM16 ZNF501 S100A13 LETMD1 SNRPF ME2 FILIP1L AC008406.3 LOC101928965 SFR1 ACSL1 RBM38 SYNJ1
APEX1 GATAD2A AC009570.1 GOLT1B MICALL2 SPG21 PRKX IFT27 BPHL LGALS1 NUAK1 ASXL1 PRR12 CCDC88A ENSG00000261423 ENSG00000254333 EML5 EFCAB7 AL121906.1 H2AC12 KANSL1-AS1 CELF1 ELFN1-AS1 AKT2 KLHL24
RPLP1 TRAPPC4 INTS6L ZDHHC2 AC132872.1 FGD6 ARF6 PDCL3 GAS1RR SOWAHC ZNF232-AS1 ADAM10 EIF3J-DT UHRF1 MRNIP NUDCD1 AC005332.1 OPA1 KIAA1671 ENSG00000231160 CNIH2 AC005614.1 ENSG00000259827 AP006621.1 WDR53
LMO7 TPT1 DNAAF11 MAST3 KCTD10 ADAT3 REXO2 NUCLEOLIN MCM8-AS1 ATN1 RSU1 PPM1N SSBP1 SNORD95 AMZ2P1 DPP9 TMEM80 RHEBL1 DNTTIP2 BORCS7 RAG2 SLC4A1AP AC016738.1 S100A11 CDC27
MTHFD2 EDEM1 DPP3 HSPA1B MIER3 OARD1 MRPL17 UHMK1 ENSG00000230185 PPHLN1 DDX23 DUSP2 JRKL DRC8 MAEA ZNF669 WDR4 ALG1 STEAP1 FABP5 MCF2L2 LANCL1 CLDN14-AS1 ANKRD50 VIPAS39
DOCK9 USP25 LRRC57 GALNT7 ZNF511-PRAP1 C1orf21-DT NTAQ1 ENSG00000234494 HACD2 C14orf119 COQ3 CAPZA2 SNAPC4 CDIPTOSP ZMAT2 S100A6 LDAF1 SH3BP5L MTMR9 ZNF609 FCF1 LONRF3 CCDC88C IPO8 SCAMP1
EIF3I TMEM208 NLK RAB35-AS1 PAPSS1 AC233728.1 ENSG00000235586 ANXA5 RAG1 FOXP1 C1orf198 ENSG00000272721 FAM117B TCTA ENSG00000256594 RAPGEFL1 CPLANE2 BLOC1S1 AL590714.1 FAM20B LSM5 CAV1 NDUFB2-AS1 NFKBIZ FBXO21
AC084018.1 ATF6-DT TOPORS MLST8 FAM43A ADAMTS9 NHLRC3 KIF3A DHX57 FBXO3 ENSG00000260233 SMIM14-DT ENSG00000228801 ENSG00000267299 LBX2-AS1 MUTYH SRP9 ARL5A CAPRIN1 RGS3 CCNL1 STRN3 TTC7A MYO5A EPHB4
NKAPP1 HEATR4 UBE2V2 PARP4 PARK7 RPL37A MARCHF3 ENSG00000259347 AL442128.2 VAMP7 PTPRU GMPR2 RNU1-1 BIVM KBTBD2 LINC01558 AL359711.2 P4HTM CHAF1A DNAJC6 PARP2 KIF20A LSR CMBL AC108002.1
CAPN10-DT SMC6 AL512604.3 RNU5E-4P SLC25A37 AC011773.1 STRN MIR1915 NOD1 PCLAF KDM2B CDC20B ZCCHC2 RPL35A ABCB10 TUBG1 NR4A3 ZNF581 PDE7B-AS1 MAPK8IP1 UBE3B DMTF1-AS1 ENSG00000260519 MGAT2 SLC15A4
CYB5A ACTR10 CHCHD2 ABHD4 AHI1 AGK-DT HSPBP1 DAPK2 OSBPL10 NHERF1 SLC16A3 RGS9 BCOR ENSG00000264668 RMRP AC053503.5 SLC18B1 MIR5091 ENSG00000268750 EPC2 ALG12 AC093677.2 TMEM63A CMTR2 RDH10
WIZ CEP57 OST4 AGAP3 AC243571.2 GLYCTK CCDC90B ENSG00000244627 LINC00466 PTP4A2 C6orf62 TMEM185A LIX1L-AS1 LOC100289230 EDRF1-DT FLOT2 AC007228.1 CHMP5 NME9 MIR4434 NUDC FAM149B1 ENSG00000228275 ZNF252P MRFAP1L2
SURF1 RGMB EAF2 CSPG5 ENSG00000251131 RPS13 ARL6IP6 AC110285.5 TBCCD1 ZBED1 AKAP12 UBXN7 NAIF1 SLC12A8 MSRA H2BC13 AGBL3 ASPHD2 OGFOD3 AC068205.2 SNRPC CXorf58 AC025262.1 BRSK1 TMEM132A
ENSG00000151067 DNAJA4 LINC02739 PIGF INTS13 PER1 GABBR1 APC2 TRIM41 OXCT1 ENSG00000176222 SUCLG2-DT LINC00460 FEZ2 BEGAIN LINC00667 SNORA41 ADGRV1 SLC25A22 ZGRF1 ISG20L2 OSTM1 ZBED3 EFCAB6 WBP4
CHSY1 HSPE1 ELOVL6 MBD1 ENSG00000260537 MINDY4 ENSG00000182257 FAM91A1 IER2 ENSG00000261067 ACER2 HOXD9 SLC38A9 ELN-AS1 HEATR5A SESTD1 B2M PPP4R3A SLC2A8 IPO9-AS1 NUTM2A-AS1 ZNF300 CDC25C POLR2M ATG13
ENSG00000244879 AKIP1 OXSM SLC38A12 LHX4 MFSD1 GTPBP3 MRPL30 NCOA7 SCMH1-DT WDFY3-AS2 CHRD HOXA6 TSLIG1 DUSP6 AANAT MGST2 AL645941.3 UBE2J2 ANKRD31 PDPK1 FOSB AC080013.5 TATDN2 GGNBP2
LIPT1 HARBI1 BX255925.1 DDAH1 ENSG00000244649 RHOB STEEP1 FSCN1 TAF12 NUFIP1 EXOSC3 HSPBAP1 STUB1-DT CLBA1 KIAA0232 RPS24 PPP5C ARL5B TADA2A XIST FBXW5 PLD1 USP47 ENSG00000223797 ZBTB25
MIR760 TDRD3 CD24 MACF1 Z93241.1 MRPS30-DT GAB2 CAB39L ENSG00000184220 NFIC KIF13B GMPPA ENSG00000242759 AC016773.1 CAPZA1 PIP5KL1 SLC30A7 MAPK7 PLEKHA6 NUDCD2 AP001267.1 LINC01124 PXYLP1 COMMD6 FAM111B
LINC00467 RPS27L ZNF587B NPRL3 GFM1 MIR4470 UBN2 MIR6853 UBQLN1 FAAH CHDH MRPS5 GPR137C UNK OBSCN-AS1 LINC01664 GPT2 DNAJB12 UFD1 SSH3 TMEM198 RPP25 MIR4634 FO704657.1 ZNF7
MIR425 ENSG00000260093 SRRM3 AC092143.2 FHIP1B ENSG00000223799 MRPS34 SBNO2 ENSG00000272662 ENSG00000281501 BCL7B IQCH-AS1 SPATA17 ENSG00000244036 DACT1 CLIP1 PIK3R3 HASPIN PPP1R8 AP4E1 TSPAN9 ENSG00000258256 SCO2 MAX GRIN1
CENPX ENSG00000261420 AC137630.3 RNF139-DT ENSG00000241990 DNAI1 MTERF4 PRR15 ARL13B ENSG00000273299 FRAS1 TRAM2-AS1 MSANTD2-AS1 GNAI2 NFKBIB NDFIP2 PINX1 CHAC2 PLEKHG4 ADGRB2 TSG101 KIFBP SLC25A6 SH3BP5 ENSG00000256825
DDHD2 GPATCH2 CXXC5 TCF19 FBXO28 PRP4K ZER1 TRADD EFCAB13 RAB11FIP2 PRMT9 PRDM10 COPS9 PTK7 NPHP3-AS1 ZNF45 RPGR CIMAP1B TLE1 ENSG00000258568 MDH1 AC106052.1 RAB3IL1 NDUFAF7 FAM53A
CSTF1 ATOSB SNPH NEDD4 PLS1 ENSG00000259060 CASK GRSF1 DDX49 GFM2 CARHSP1-DT SACK1F EPM2A PCMTD1 LINC01359 MBTD1 CCT8 TUSC1 ENSG00000258924 ANKRD39 CSNK1G2 RNU5B-1 PLXNA2 HDGF C1D
FKRP VPS35 QNG1 SERPINB8 EIF2S1 ENSG00000231566 PRSS3 SYNPO RING1 CHAF1B SLC31A1 CARD9 BANP DNAJA3 ACIN1 PDK2 NSMCE2 RASSF7 SNX8 RASD1 TFIP11 UTP4 BZW1 ZNF613 CDC23
CDCA4 AP001107.5 TDRD7 PCNX4 FDX2 FLVCR1-DT HBS1L NME2 MAP4K3-DT AC074194.1 SEC22C CDS2 ENSG00000272853 MRGBP MIR6881 CDC37 JTB-DT ITGAV ENSG00000272916 DICER1 EIF2B1 GLE1 ZNF335 NARS1 G2E3
COA5 ENSG00000259088 PCSK4 MIR4757 LAMTOR5 PAIP1 OSGEPL1 MIR7111 ATP1A1-AS1 CDK5RAP3 STK11 DDA1 CYTH1 SRP72 MAN1A2 NBPF26 HELB NT5DC3 ENSG00000238058 AL157888.1 ZNF165 CCDC59 NUP35 ABHD15 AL031848.2
CHN2 ENSG00000259717 TIGD2 ABCA11P SAR1B TGOLN2 MRPL11 DLX1 WDR54 RNA5SP18 AC137834.2 ZBTB48 ZNF474 ENSG00000263809 CDC42EP1 SNRNP70 POLE2 SMAD2 AGPAT4 RPL7L1 ATIC STIM2 BCL9L ENSG00000259066 NDUFB2
MED22 FDXACB1 ENSG00000214347 PCBD1 CAMKK2 CYP4V2 MVP FAM131A CEP63 PPP2R3B AC243585.2 CLINT1 ENSG00000243024 KIAA0753 QARS1 RTN2 TENT2 COX6A1 SLC26A6 ENSG00000263293 ADCY6 IDS SACK1D GMEB2 EFCAB6-DT
TRIM62 MIR583HG MNT AC010271.2 AK6 VIM-AS1 ENSG00000124224 NMRAL1 ZNF74 AC104187.1 COA3 SNX19 ENSG00000234636 SGSM3 ENSG00000253549 AURKB TRDMT1 MIR153-1 PLPBP PLEKHB2 FHIP1A-DT HSPA8 ZFP30 FPGS SLC12A9-AS1
MIR210HG ENOPH1 SNORA44 ENSG00000273269 EPOR FECH AC008543.5 ATG16L2 HAGLR C1orf105 ENSG00000183308 CLASRP NR2F2 MTX1 KNTC1 RPL28 ENSG00000262633 ABHD14A ENSG00000228432 UQCRQ MATN1 OGFR H2BC17 CDPF1 NSD3
REPIN1 RWDD2A PIGV ENSG00000111850 SPAG7 MTIF3 LUC7L3 MRPS24 MYH9 KLF6 TSC22D3 MBD5 ENSG00000204060 APEX2 LPIN2 MED17 PRDM8 SAP18 RPL41 HOXA11-AS ENSG00000255517 ZNF655 MRPS23 GPRIN1 SUFU
PLGRKT ATP5IF1 DCTN4 ANO8 ATF4 SKIC2 FIS1 RNF213-AS1 SNAP47 LETM1 PYCR2 MFSD11 AC026803.2 ANKS6 PPWD1 CLHC1 HMGB3 CERKL SEPTIN9 AC010319.5 CHPF2 ESRRA PTGES3L TMEM87B MOCS2
ZKSCAN1 CCDC92B FKTN-AS1 AL021578.1 ENSG00000251322 STX1B AP001496.2 NUDT5 LRFN3 AC078929.1 LRRC56 CSRP1-AS1 ENSG00000275468 FXN DPY19L3-DT ZNF563 TBC1D32 PARP10 TMEM175 ENSG00000267658 DCLRE1A TECPR2 AMN1 RNU6-431P PPP2R5C
LSM3 ARHGAP27P1-BPTFP1-KPNA2P3 SDSL VRK3 ENSG00000112541 SNORA9 POU6F1 TAF1D HELQ LSM6 CCNE2 SF3B2 TMEM14C MIR34AHG CUL2 RN7SL3 FNIP1 AL161937.1 PDIA5 MYL5 AP001363.2 AL138966.2 WDR75 GNPTG ZNF805
LOC101927687 TXNL1 TMEM184B MTRES1 PROX1 PRR7 PYCR3 FOXJ2 RPL13 STIM1-AS1 TNRC6B LINC01273 ENSG00000233203 ZBTB44 PPA2 WDR33 PIGS LHFPL2 SLF1 ZCWPW1 COQ6 TMEM14A DHFR2 NT5C3B MORC3
SMCHD1 MDP1 TRIM27 TEX22 GPBP1 CUTC CEP95 PODNL1 ENSG00000111780 DNAJC27 FASTKD2 EMSY TFB1M GEMIN7 ENSG00000279472 KDM4C FBXO36 DDX17 TCEAL9 IFT25 DCPS TMEM145 EEF1G GATA6-AS1 ALDH7A1
AIFM1 FARSA LRRC46 NUDT9 ENSG00000224441 NDC80 CIMIP6 ZNF451 PSMB5 ENSG00000277922 DLGAP5 RECQL5 VARS1 DCAF15 KRT8P12 SHROOM1 FAM13A CCPG1 KMT2B CDKN1B SMAP2 SHTN1 ELL2 SHB BRK1
CCND1 OPTN LINC00869 CCDC142 ATP6V1B2 TBX6 XKR9 HNRNPLL RPL19 ZNRF3 FAM120AOS SLC17A5 ECHDC2 SNORD38A ENSG00000268790 CNN2 CEP192 MELK SKA2 IFFO1 ARK2N CDC37L1-DT VPS50 ENSG00000276087 ENSG00000228293
FADD H2BC21 CHD1L CLEC2B SLC61A1 MNMIP1 MRPS12 SNHG26 IGF2BP2 POP4 FMNL3 AC079610.1 VPS29 NOC4L ZC3H12A SNED1 HS6ST1 TXNL4A ATG4A ZNF142 RASGRP1 CEP152 ICMT-DT SATB2-AS1 INPP5K
MIR3936HG RASGEF1B DGAT1 MIR4515 DHX40 ENSG00000269749 ARAF TEN1 DNAJC5 SDCBP DCUN1D2 UQCC1 NAGPA AC022113.1 GEN1 RPL23AP5 NTN4 PLXNB2 CD68 GAR1-DT ENSG00000260657 DPY19L3 ENSG00000271538 PLEKHG1 AL080276.2
DAZAP2 PKD1P6 PRR4 SESN1 EXOC5 RCN2 GNG12-AS1 NSL1 ENSG00000225205 CTSA RCOR3 CIART SRRD BMAL1 ID3 TCP11L1 CRELD1 ABL2 JARID2 AL365295.1 ELOC NDUFAF3 COPS7A NABP1 BICD2
AKT1 TMED2 CACHD1 LINC03100 MRPL21 INPPL1 AC139530.1 COPA ITGB5 RBM18 IL17RB ENSG00000235501 PITPNB PPP4R3B-DT HARS2 LHFPL4 MTF2 RPL6 TIA1 GCLC EML6 RANGAP1 PLXNB1 ESYT2 NUDT16L1
LRCH4 SMG9 AC004233.2 SNORD12C SMIM2-AS1 SMARCD3 AKAP19 HP1BP3 ENSG00000230310 CRIPT POLR1A HIBCH ENSG00000279322 HOTAIRM1 DPP7 FNTA HCG18 SLC15A3 MCRIP1 ZNF200 ZNF475 INSIG2 SLC35G1 PLK3 MRPS27
ENSG00000271200 TIMM21 CASP7 LOC105369306 YME1L1 ENSG00000267422 MCF2L2P1 STAM WDR20 RAPH1 VPS13B GORAB TNNT1 LINC01003 PTPRN2 SPCS2 FAM216A EIF3A TUBA4A GNAI3 UBE2M URM1 RACK1 MEIG1 TAF8
AF131216.4 AC242426.2 CHRNB2 ENSG00000245322 ENSG00000240875 GRAMD1A MTMR12 SMIM26 LYPLAL1 ENSG00000271938 AC005696.1 PHTF1 HMG20B PFN2 MIR3651 SGMS2 CAPN7 MRPL13 SKOR1 ENSG00000170919 BX323046.1 ZRANB3 HARS1 SENP3 THBS3-AS1
ENSG00000204055 DDX19A LINC01275 GTF3C3 AC118755.2 LINC01750 CREB3L4 RNF19B MRPL35 NIPBL ENSG00000260874 ENSG00000268061 MAP3K6 CTSD AL449266.1 CCDC47 ZSCAN29 GSTP1 ARL15 ENSG00000226853 HDAC8 BYSL FAM222B POFUT2 ACTR3C
NDUFA13 ERN1 POLR2B GNRHR2 ENSG00000158169 CISH ENSG00000262304 RBFA DCAF8-DT STX18-AS1 LOC105372705 CRK ENSG00000271855 AC117394.2 RANBP10 STK35 SAMHD1 EEIG2 RCAN1 ENSG00000251151 CHMP6 TPPP LINC01572 CD274 EZH2
BPTF POLE3 CENPS-CORT RNF115 SDF2L1 LINC00933 SLC38A1 RNU6-2 POLE VPS51P18 AC239799.1 RPN1 REEP4 LAMTOR5-AS1 AKAP1 ZNF444 PTCH2 ADD1 COA6 RANBP17 PIGT MAP2K4P1 TFAM ARMC7 CENPA
PPP1R35 MGLL TPI1P2 ZMYM2 ENSG00000255835 AC004854.2 SNORA68 AC005779.2 AL049780.2 AC012358.3 PLCXD1 SRRM2-AS1 ITGB3BP EXOC2 SLU7 AC008937.1 BAZ2B DDX24 ETHE1 AL512380.2 USP33 ENSG00000198948 ALKBH6 XPNPEP1 BKGD
MIR31HG SNORD51 PDCD2L PHF20L1 LARS1 ENSG00000227671 DDX11L10 AL161756.1 SMG1P3 UBE2E1 PIAS2 ZNHIT1 TMEM116 BTG2 VPS26C KLHL42 ZNF235 AKAP9 CCN2 ENSG00000281348 UFL1 SLC38A5 TIGAR SLTM C19orf73
POLD3 FGFR1 ANKRD9 AC023790.2 HSD11B2 AC123768.2 OPRL1 RNU4ATAC GNB1L ZDHHC4 AC103591.3 PGM2 ZRSR2 LINC00863 CAT PSMB8 LSM14B ZFP1 HDAC4 MAPK13 SMC1A FUNDC2 ZNF555 RUBCN LYRM2
DRC4 TTC19 H2AC7 AC025257.1 ENSG00000225850 AKAP8L ENSG00000279233 CDKL1 DOLK CROCCP3 ZNF319 SLC35H1 ARMCX3 LINC01159 PDE4D-AS1 GORAB-AS1 ENSG00000272822 ZNF112 ARMC6 VPS37D COA1 RTCA ENSG00000263063 TRAPPC2 AP4B1
DYNC1LI2-DT THOC6 NOL12 ABI2 AC010997.5 NUBP1 LAMTOR3 DNAAF1 TMEM263 DMXL2 HSP90B1 CTH CEBPB-AS1 TMED5 ENSG00000277599 SNORD84 ENSG00000279114 AL035701.1 TERT TBKBP1 NUS1 MATN1-AS1 SLC35F6 PAQR5-DT ENSG00000111671
MTCL2 ZBTB12 PIM1 ZNF547 CNPY4 HAUS2 TTLL4 ENSG00000256407 ENSG00000280426 SH2D3C ENSG00000225979 TRERF1 USP24 DLL4 ACY1 DDIAS CYB5D1 DNASE1 TP53I11 CCNB3 BMS1 ZNF396 PPP1R10 ENSG00000255254 C8orf82
SNORD88C UNC119 POT1 LYPLA1 CCDC88B SNRPA1 AC010336.1 PHB1 GTF2IRD1 ENSG00000159239 R3HDM4 TRNP1 RPL21 PARP8 ATAD1 NCDN ATG7 DGKD GTPBP8 WDFY1 FAM13B EXO1 PRMT7 ARMC1 GNPDA2
MIRLET7I WASHC2A RPS19 PRR5L LGMN APH1A ZBTB5 AL109945.1 TICAM1 SMPD4BP CD83 EML2-AS1 THUMPD3-AS1 SNX33 FSTL3 EIF4E CCDC42 SLC19A1 CHCT1 C1RL ODC1 CTNNA1-AS1 NUDT16-DT SNHG7 COMMD3-BMI1
MIX23 FOXD1 DYNLL2-DT UBA52 TMCO6 ATP6V1H AAAS AC007405.3 ENSG00000254610 ACTN3 RHOD PIBF1 XRCC3 BCKDHA RAB30-DT TBPL1 NUP58 RN7SL2 CCNB1 LDLRAP1 HOMER1 TSPAN17 SULT1A1 INTS3 DHX35
ATXN2 MED13L MTND2P28 RBBP7 KICS2 ENSG00000275645 MTBP WDR25 SUMF2 MT-RNR1 ASCC1 RNU6-8 FLCN FCHSD2 ZNF181 CTIF SERTAD3 KTN1-AS1 DDX52 USP39 RAB30 ELOVL7 TFRC DTL SLC12A2
KLHDC4 KDM6A AC144836.1 NT5C PARG BMPR1A RBM17 PPIL4 ARL1 LRIG2 DPH7 MADD ZNF638 AC004156.1 SNRNP35 HERPUD2 LINC-PINT RPLP0 VTI1B NFATC4 RASSF1-AS1 PDCL GMCL1 SNX25 ZNF425
ADAMTS17 RGS5 CPT2 ENSG00000223813 MAVS BAG1 NFKB2 ST7L AL358933.1 AC012368.1 SMIM20 CAVIN1 ORAI3 FKBP8 STAM-DT SPATA33 LIAS PSEN1 DRG1 ENTR1 HCG27 ENSG00000238045 DNAH2 MIR7-3HG OIP5-AS1
GFUS ENSG00000273270 ORC2 PIK3AP1 WSB2 CIT PRPF19 ARHGEF7 RNASEH1-DT SSR4 FTCD PIK3C2A SH3PXD2B NUCB1 CYP26B1 AC090527.3 DBN1 AP003550.1 MINPP1 UROD STMN1 LYRM7 LACC1 RBP5 PPM1M
RNU6-821P ALKBH4 CBFA2T2 TTC39C-AS1 AIMP2 CACFD1 STIL TM9SF3 ANP32A HMGN2 ANKMY2 GYS1 RBM42 TEAD2 TACC3 SSR1 TLE3 RGS10 SUGT1 RPL11 KCNAB2 SCRN3 DDX46 EEF1E1 PPP1R15B
MSH2 MAST2 TSN LDHB PCDHGB1 ATOSA DHDDS LINC01635 H2AC4 PTPN21 ENSG00000224157 CSE1L PBX3 NKAPD1 IPPK DUSP16 LINC01806 AL121761.1 SCD5 C17orf58 UST PRR36 ENSG00000282682 MAT2B ATP11A
SLC25A40 UBE2W H2AC20 PLBD1 HMGA1 DVL2 C4orf33 HYOU1 CBR3-AS1 SAMD12 H1-3 ZNF286A AXL TUT4 STRAP CDC16 LINC01970 ZNF253 AP001453.1 CYSRT1 TGIF1 ABCF1 PTPN2 FGFR3 TOLLIP-DT
TMEM106A ENSG00000267986 CEROX1 SATB1 COPZ1 LOC105371083 MRPS15 ALPK1 RTN4R DIDO1 BIRC6 DYRK1A INO80E SFPQ RPL9 CTBP1 CYB5R1 KCTD17 EIF1 BCAP29 MBIP KNDC1 MAML2 TPRG1L RBBP8
DDOST RCN1 METTL14-DT SNAI3-AS1 EOLA1 MIR1289-1 AC009961.1 SEMA3C ENSG00000226330 GTF2H3 SYNGAP1 AL020997.2 SUPT3H TMEM50B UPF1 EPS15-AS1 MDM2 ZNF408 IL5RA PROSER1 TMEM243 ARRDC1 AMPD2 TOM1 GAS2
NIFK-AS1 EXOSC10 AP3B1 LGI2 USP20 LOC100287290 RAPGEF5 STK38L KYAT1 CHPT1 CYBC1 GPCPD1 PMEL HOXA10-HOXA9 DCLRE1B TMPO ENSG00000236153 STK4-DT KPTN TSTD1 DMWD RPL22 FBXL3 SNORD48 ZNF394
NIPAL1 SPDL1 SVIL-AS1 HOXA7 TMEM183A RNASE11 ERH ZNF622 PGAM1 KMT2C EOLA2-DT ANXA4 TLE4 RUSF1 SH2D5 FERMT1 ELL3 PSMD5 DELE1 CORO2B LRIG3-DT FBXL2 C2CD5 PPP3CB-AS1 TRPC4AP
ADCY6-DT BRWD3 SMIM29-AS1 OCRL MALT1 BOLA1 BBX PTPRA NOP56 RHOT2 AGPAT1 PEMT TNS2-AS1 MINCR PPP1CA ATP7B LRATD2 RAB3IP-DT POGZ ENSG00000247570 SLC60A1 TRPC1 LSM10 SCAF1 ENSG00000252211
AC110285.6 ZC3H12C DOC2A ENSG00000279069 GALT SRSF3 RPLP2 SARAF ZNF362 CISD3 USP34-DT INIP MTX2 SAXO5 ZNF597 ENSG00000282996 ARAP3 PELO-AS1 NCK1 FZD3 RBX1 IRF1 WASHC5 ENSG00000204709 CHCHD1
TMEM123 AC083843.2 PUM2 APPL2 FUCA1 WASHC3 PCM1 PPFIA1 GNPDA1 ING2 PLXDC1 PXN ILRUN-AS1 RFESD CAVIN3 ENSG00000204685 PHF10 AGO1 LINC01089 ENSG00000225975 LMTK2 LRIG1 TOMM70 FTSJ3 ENSG00000279539
MAPK9-DT STK16 CACNA2D4 METTL18 SMAD1 AMFR ZBED5-AS1 PIGX LRRC51 FOXP4-AS1 ODF2 GMPPB SFT2D1 LRRC78P SLC45A4 KIF4A DPAGT1 ITGA9-AS1 PKM PBX2 GDF9 C9orf85 LINC01637 ZNF211 RNF4
GKAP1 PTTG1IP CASZ1 RN7SL832P AC025442.1 CCNQ OSR2 ENSG00000267751 RNF220 RCCD1 CRAT ENSG00000269303 IK RNF114 MIR7974 JRK ENSG00000273341 VCP PPP1R3E TUFT1 ERGIC2 CAPN2 KDM4A TGFB3 KEAP1
FAM117A CCND2 MAML1 B3GALT9 NHEJ1 UBAC2 MSH3 POLR2L CIRBP-AS1 ADAM11 ZHX1-C8orf76 LOC124900306 KIF21B ESF1 DGCR6L ZNF302 NXT1 ZNF205 RNF215 ADGRL1-AS1 NUP107 CD63-AS1 NDST2 DTX3L KIF11
PURB LRRFIP2 AC020934.2 ENSG00000273596 NUDT6 SLK NCR3LG1 NDUFAF5 CRTC3-AS1 BOD1 TPD52L2 PRMT2 RPA2 BFAR TUBGCP3 LINC01144 NAF1 VTI1A FOXRED2 HIRIP3 DPH2 DAO SNHG17 ZXDC UGT8
AP1M1 NOL10 AC147067.1 IRF7 MTCO2P12 H3C12 DCUN1D4 NUDT21 INTS11 NAT1 PRKAR1A CFAP418 AP000350.5 BEAN1 GTSE1-DT LPP MIR4522 CBX1 GOT2 NPHP3 AL009181.1 CAPRIN2 ATF7IP2 LIN9 H2AZ2
SNORD60 GTPBP4 ZFAND2A-DT SELENOT APH1B VSIG10 ANKRD28 ZFHX3-AS1 UBE2H ATXN7L1 AL392172.1 C17orf75 PLLP KMT5A RFWD3 TTK SPC25 AC008115.3 LINC01852 DGKE CADM1 C21orf58 ENSG00000227262 TCOF1 EFNB2
TARS3 ABR STT3A DROSHA ELF2 TYW3 GPAA1 GATD1 HTR5A KLF4 MED7 PPP1R13B-DT CALCOCO2 LUC7L2 ARC ANTXR2 GPR19 AC233992.3 TAFA2 DNM2 MIR4512 SKIC3 TOP1MT SLC22A4 CCDC6
ENSG00000281010 ENSG00000180071 MANF TNFRSF12A AC013451.2 CAP1P2 NOP2 SDHAP1 PIP4P2 BTG3 CEBPZ FAM81A PSPH AL135905.1 ZNF524 KAT7 AC026770.1 AC083880.1 UPRT ATF3 PCBP4 GRTP1 UCK1 TAPT1 EIF3L
ABTB3 MORN4 USP48 UQCC2 ENSG00000235189 MTFR2 DLG1-AS1 RCC1 ENSG00000230021 LOC105372295 GARRE1 LRSAM1 ENSG00000277957 ABCC11 CPEB3 PANK1 LOC100507053 PTBP3 C9orf43 SLC25A1 IGF2BP3 TNFAIP1 GTF2IP4 CLP1 ISG15
GDAP1 HYI PI4KA NRP1 TOE1 SNORD14C CDKAL1 PLEK2 UBE2I STAT6 MND1 ABCA5 MGST3 RPS6KA3 A2M-AS1 PDHA1 CDCA8 SIMC1 IMPA1 AC009720.1 LINC02722 WDR48 THSD1 TOP6BL ARHGAP27
SUGT1-DT BOLA3 UAP1L1 NFATC3 ENSG00000280717 ARHGAP44-AS1 CEP68 AC068580.1 GPAM NRIP1 PNO1 IP6K1 CLASP2 IGFBP6 TMEM217 DAB1 ECM1 AC073389.1 DRAM2 MIR22HG SNORD28 MEGF9 MAP3K8 SLC22A5 PCMTD2
EFCAB11 ZNF630 ENSG00000249085 SYNPO2 TOLLIP ENSG00000253133 ZNF605 ZNF70 METTL21A ZNF611 PLA2G4E-AS1 ENSG00000279827 ADK TARS1 FMO5 AL022313.2 AC006449.6 PIKFYVE METTL4 CRABP2 SREBF1 DDX27 BSG OSBPL1A IL6ST-DT
ENSG00000225138 RPS6KC1 PRMT3 CCNE1 TPBG MARK3 DCTN5 ANXA2 NR1D2 RAB23 ENSG00000260778 MTMR4 RIBC1 AP001437.1 PICART1 SLC60A2-DT THRAP3 AC104506.1 FN3K PLD3 ZNF567 SNORA21B GGCX AL353801.3 SLC5A6
ADPRHL1 UBA5 TBC1D5 MED6 TTLL9 DOK1 GABPB2 NKIRAS1 AC087388.1 ENSG00000232445 ENSG00000231294 PER2 AP1S2 PDCD5 NFRKB ARHGEF2 FHDC1 ZFC3H1 TIRAP-AS1 SHROOM3 CDKN3 CYREN CBLL1 ENSG00000249679 LINC01607
TAF4 BMP1 TMEM72-AS1 PAK4 CHMP4A SLMAP ENSG00000272476 ARL6IP1 SSR4P1 WDR76 ENSG00000271991 IFT122 MTOR CCDC107 ENO1-AS1 LTBR NDUFB5 IFT20 ENSG00000279901 TSPAN3 STT3B ENSG00000267334 GEMIN4 SETMAR DENND6A
AL732314.6 HNRNPH1 EPHA2 ZNF830 RNA5SP155 NISCH NFX1 YPEL3-DT EIF6 ANKRD46 P4HB LYRM9 ZNF672 ARID4B GZF1 FOXRED1 CARMIL1 CCDC57 VTRNA1-1 TFAP2A RNF217-AS1 WDR24 ICA1L MTSS1 AC078802.1
CASC11 BBS4 ENSG00000257921 ZFYVE19 AC120114.2 PCCA ARSK AC138393.3 TPM3 ENSG00000232504 USP15 CLDND1-AS1 MTPAP ACTG1P25 STARD5 TAGLN2 FST RAD21 LOC105369147 SELENOOLP ENSG00000269921 UTP20 RCBTB1 GEM CAMSAP2
UTP11 STX8 AC008763.1 NELFCD PELP1-DT KCND3 AC007663.4 EIF3E CUTALP BCAR3 ALDH5A1 IFI30 SEC24C SOCS2 ENSG00000270149 CTDNEP1 ZCCHC9 DUSP7 KLHL28 MPC2 SNAP25-AS1 MTHFD1 WDR74 RPS21-DT RFX2
ZNF16 IL6ST PARP12 ENSG00000230658 SNAPC2 ENSG00000272677 PMS2P4 ENSG00000274322 GRWD1 DGAT2 GANC SRCAP TPRA1 DYRK3 ENSG00000256206 DBNDD2 PRPF4 LINC01409 RNPEP ZPR1 SLC35A3 APOLD1 PDPR2P ZSWIM4 PCDHGA10
SPATA20 ENSG00000280530 AL158835.2 ATP5MC2 AC034102.3 AC016999.1 CD81-AS1 ENSG00000267581 EIF3H WDR12 LDLRAD3 SRRM1 GULP1 ENSG00000233483 RPL32P3 COX5B IRX5 PHLDA3 NAA50P2 AC010336.2 SH3TC1 CEP83 BTF3L4 SYPL1 SLC30A9
PDXP-DT HPSE BHLHA15 BTBD6 PUS7L TTPA R3HDM2-DT VEGFA CCDC92 GIT1 AC013565.3 MTMR10 TSACC SLC20A1 TUBB8 HIC1 EXOSC8 TEN1-CDK3 CCNT2 KAT2B SLC50A1 ENSG00000245904 ENSG00000235790 METTL26 PSTK
GPC2 KRT10-AS1 FMC1-LUC7L2 UBQLN1-AS1 ENSG00000237054 TMEM9 AC026191.1 CRIM1-DT AC138932.2 DCAF10 RNU2-4P COXFA4 EIF4G3 ZNRF1 TRIM23 PYGO2 CCDC159 FOCAD-AS1 AC002470.1 USP38 FER ERICH6 PCNP PBRM1 HOMEZ
ERBB3 CHRNB1 ENSG00000259215 CDC42SE1 PCSK6 ENSG00000259943 NUP214 LINC02762 GDE1 TRIP10 ZNF519 TOX2 BMP2K COG1 LOC389199 MPHOSPH6 UFC1 YKT6 ENSG00000269054 BLOC1S2 TOMM20L ZFAND5 CRPPA LHPP FAM174C
LARP4B-DT ICAM4-AS1 ZNF276-AS1 AC010997.3 FIBCD1 SBNO1-AS1 ENSG00000258658 ENPP3 MRPL18 CILK1 MXI1 PROCR LMAN2 SOBP SLC27A1 ENSG00000229970 VWA1 KPNA5 USP19 MARVELD2 GMFB IFT38 ENSG00000261485 PRXL2B ZCRB1
MARK4 ZNF25 GNG5 CYP2E1 AADAT ZFX-AS1 HEATR5B TCTN3 PREPL ASPSCR1 SYNCRIP UBXN2A AC022784.3 STX2 DDX47 ENSG00000237980 H2BC11 NAGA AL358472.3 RALA SERPINB6 ENSG00000279422 ZNF688 CA2 IFIH1
AKT3 RBM12B METTL25B AC020558.1 ENSG00000247735 ECI2 ENSG00000277782 ENSG00000280331 C2 INO80D ABHD14B MIF4GD-DT EHD4 AC048344.4 RAB13 TRIM2 TMEM245 MRPL32 GCLM AAMDC PDE4C PHKG2 ENSG00000262481 AC084018.2 DERL2
SUMO2 UBE2L6 ENSG00000264575 HMGB3P22 SNORD2 TTC23 RAP1GAP PFAS ENSG00000260735 AC108693.2 LRRC20 SEC24B DDIT3 OXA1L MTND5P11 POLR1E VPS33B-DT AC007250.1 RUMY1 ZNF768 SPHK2 SPRING1 EIF4A3 SLC29A1 GCC2-AS1
UBTD1 FAM220A ZNF771 TUBA1C SUCO COMMD7 OTUD5 LOC124904917 LINC03143 SSH1 KANSL2 CPEB4 AC092119.2 PIAS3 ZC3HAV1L DBI ENSG00000280132 CC2D1A CDK5RAP1 SNAP23 UBAC2-AS1 SENP1 RARA AC015813.4 NPM3
TXNDC16 LOC124904890 ENSG00000267140 GAK WDHD1 TNKS2-DT FSD1L ENSG00000246334 PEX2 EXD3 ENSG00000264545 CLMN STK3 ABCA3 CFAP119 BORA CFAP68 ENSG00000259251 WRAP53 WDPCP ZNF217 SLC37A2 BZW2 OTUD6B-AS1 TRA2B
BUB3 MET CARD19 GOLGA1 MRM1 ATP5F1C DDX56 ENSG00000258748 CYP46A1 SEC14L2 EIF1AX RGL1 TIMM10B AL645939.4 ZHX3 TNKS SDAD1P1 HOXB-AS1 GSAP FAM53B LNCMB1 NAV2 AIMP1 HECTD3 FAM222A
C19orf48P AC105020.6 SREK1IP1 RBM39 IFT56 RMDN3 ENSG00000186184 LYPD5 EFTUD2 RABGAP1 COPS4 SIRT1 PRCP YEATS4 GNAZ KDM4B ZBED11 HSPA9 PHF20 TNFRSF10A-DT AC090607.5 ENSG00000167807 NPTN POP7 PEX3
AC010327.5 RHBDD3 MIR301B DIS3L2 NRDC EPRS1 LOC105372430 SLC19A3 HRK CASKIN2 AGAP1 ANKS1B SMIM7 HEBP1 LMNTD2 KDM1A MMAB RGS16 GTF2H5 RNU1-94P AC243829.1 OTUD1 RINT1 DNAAF4 AHNAK2
PAOX ZNF212 B4GAT1 ZNF706 CA13 BLTP3B-DT HEATR1 FAM171A2 POLR3C AC106795.3 DUSP19 ENSG00000231154 GTF2E1 AL162311.3 USP43 SMIM19 ZSCAN32 AC022364.1 RAF1 RFNG CFAP20 SYPL1P2 HNRNPK AHSA1 ACADM
PROX1-AS1 CPS1 UBN1 TRMT6 SOCS2-AS1 ENSG00000261575 AP001372.1 COPS8 ZBTB6 ENSG00000260430 FAM24B IKZF4 AC005005.3 ENSG00000186301 RRP12 IFI35 RAB8A SP2 DHX30 ZNF236 HLF EIF4G1 EXOC7 MIR4482 SNORA70

Factor: BRPF3 (bromodomain and PHD finger containing 3)
